GO term: mitochondrion
Species: Candida albicans SC5314
Database: Gene Ontology annotations
Description: A semiautonomous, self replicating organelle that occurs in varying numbers, shapes, and sizes in the cytoplasm of virtually all eukaryotic cells. It is notably the site of tissue respiration.
Identifier: GO:0005739
Synonyms: mitochondria
Parent terms: is a intracellular membrane-bounded organelle; part of cytoplasm
Child terms with annotated genes: mitochondrial envelope (157); mitochondrial matrix (127); mitochondrial protein-containing complex (100)
Aspect: cellular component
Evidence codes: IBA biological aspect of ancestor; IDA direct assay; IEA electronic annotation; IGI genetic interaction; IMP mutant phenotype; ISA sequence alignment; ISO sequence orthology; ISS sequence or structural similarity; NAS non-traceable author statement

Genes annotated directly (80):
- ACH1 (acetyl-CoA hydrolase): located in, IGI with SGD:S000000111 PMID:18689527; ISA PMID:18689527 | is active in, IBA
- ADH1 (Adh1p): located in, ISS PMID:12734798
- AEP1: located in, IDA PMID:31239372
- AEP3: located in, IDA PMID:39073444
- ALA1 (alanine--tRNA ligase): located in, IGI with SGD:S000005862 PMID:16928688
- ALO1 (D-arabinono-1,4-lactone oxidase): located in, IDA PMID:7957197 | is active in, IBA
- AOX1 (Aox1p): located in, IDA PMID:10383980; IDA PMID:11368790 | is active in, IBA
- AOX2 (Aox2p): located in, IDA PMID:11368790; IDA PMID:37500616; ISS PMID:10383980 | is active in, IBA
- CAALFM_C208100WA (uncharacterized protein): located in, IDA PMID:27121326; IDA PMID:37072087
- CAALFM_C303270WA (uncharacterized protein): located in, ISS PMID:12734798 | is active in, IBA
- CAALFM_C404250WA (uncharacterized protein): located in, ISS PMID:12734798
- CAALFM_C502830WA (uncharacterized protein): located in, ISS PMID:12734798
- CAALFM_C505250CA (mitochondrial 37S ribosomal protein uS7m): located in, ISS PMID:12734798
- CAALFM_C601050WA (tyrosine--tRNA ligase): located in, ISO PMID:18413600 | is active in, IBA
- CAALFM_C604300WA (uncharacterized protein): located in, ISS PMID:12734798
- CAT2 (carnitine O-acetyltransferase): located in, IDA PMID:20522553; ISS PMID:15219562 | colocalizes with, IDA PMID:18281597 | is active in, IBA
- CCE1 (cruciform cutting endonuclease): located in, ISS PMID:10825168 | is active in, IBA
- CIT1 (citrate (Si)-synthase): colocalizes with, IDA PMID:18281597
- COE1: located in, IDA PMID:31239372
- COE2: located in, IDA PMID:31239372
- COQ3 (hexaprenyldihydroxybenzoate methyltransferase): located in, ISS PMID:12734798 | is active in, IBA
- CPA1 (carbamoyl-phosphate synthase (glutamine-hydrolyzing)): located in, ISS PMID:12734798
- CYC1 (cytochrome c isoform 1): located in, IDA PMID:37980562; IDA PMID:14693527
- CYC3 (holocytochrome c synthase): located in, IDA PMID:9786186; IEA | is active in, IBA
- DLD2 (D-lactate dehydrogenase): located in, ISS PMID:12734798 | is active in, IBA
- EHD3 (mitochondrial 37S ribosomal protein mS47): located in, IDA PMID:24497638 | is active in, IBA
- EMF1: located in, IDA PMID:31239372
- FGR39 (Fgr39p): located in, ISS PMID:12734798
- FMP28: located in, IDA PMID:40586563 | is active in, IBA
- GCF1 (Gcf1p): located in, IDA PMID:19332824
- GOA1 (Goa1p): located in, IDA PMID:19717740; IDA PMID:31239372
- HPD1 (Hpd1p): located in, IDA PMID:24497638 | is active in, IBA
- HSP90 (Hsp90 family chaperone): located in, IDA PMID:38718854
- HXK1 (hexokinase 1): located in, IDA PMID:23341961 | is active in, IBA
- LAT1 (dihydrolipoyllysine-residue acetyltransferase): located in, ISS PMID:12734798 | is active in, IBA
- LPD1 (dihydrolipoyl dehydrogenase): colocalizes with, IDA PMID:20601046
- MCU1 (Mcu1p): located in, IDA PMID:25626172
- MDH1 (malate dehydrogenase): located in, NAS PMID:15378749
- MGM1: located in, IDA PMID:30240789; ISS PMID:12734798
- MIR1 (Mir1p): located in, NAS PMID:12384344
- MNE1: located in, IDA PMID:31239372
- MNT1 (alpha-1,2-mannosyltransferase KTR1): located in, ISS PMID:12734798
- MRF1 (Mrf1p): located in, NAS PMID:15273122 | is active in, IBA
- MRS4 (Fe(2+) transporter): located in, IDA PMID:22846114
- MSM1 (methionine--tRNA ligase): located in, ISS PMID:9714830 | is active in, IBA
- MSS2: located in, IDA PMID:41263677
- NAM2 (leucine--tRNA ligase): located in, ISS PMID:11574161 | is active in, IBA
- NDU1: located in, IDA PMID:33720927 | is active in, IBA
- NUE1: located in, IDA PMID:31239372
- NUE2: located in, IDA PMID:31239372
- NUM11: located in, IDA PMID:40531863 | is active in, IBA
- NUO3: located in, IDA PMID:31239372
- NUO4: located in, IDA PMID:31239372
- OCT1: located in, IMP PMID:38921377 | is active in, IBA
- OGG1 (8-oxoguanine glycosylase): located in, ISA PMID:18667577
- PAM16 (import motor complex subunit): located in, ISS PMID:12734798
- PET111: located in, IDA PMID:31239372
- PHB1 (Phb1p): located in, IDA PMID:39641539 | is active in, IBA
- PHB12: located in, IDA PMID:39641539 | is active in, IBA
- PHB2 (prohibitin subunit): located in, IDA PMID:39641539 | is active in, IBA
- PPR11: located in, IDA PMID:39073444
- PPR13: located in, IDA PMID:39073444
- PPR4: located in, IDA PMID:39073444
- PPR7: located in, IDA PMID:39073444
- PTC2 (type 2C protein phosphatase): located in, IDA PMID:20641018
- PTC4 (type 2C protein phosphatase): located in, IDA PMID:20014041
- PTC5 (type 2C protein phosphatase): located in, IDA PMID:22882651 | is active in, IBA
- PTC6 (type 2C protein phosphatase): located in, IDA PMID:20033882 | is active in, IBA
- PTC7 (type 2C protein phosphatase): located in, IDA PMID:17496972 | is active in, IBA
- PUT1 (proline dehydrogenase): located in, IDA PMID:37917600; IDA PMID:34460867 | is active in, IBA
- PUT2 (1-pyrroline-5-carboxylate dehydrogenase): located in, IDA PMID:37917600; IDA PMID:34460867
- QCE1: located in, IDA PMID:31239372
- QCR10: located in, IDA PMID:40586563
- SDH8: located in, IDA PMID:39403939 | is active in, IBA
- SHM1 (glycine hydroxymethyltransferase): located in, ISS PMID:10641038 | is active in, IBA
- SOD2 (superoxide dismutase): located in, IDA PMID:10076057 | is active in, IBA
- SRG1: located in, IDA PMID:35523365 | is active in, IBA
- SRR1 (Srr1p): located in, IDA PMID:23584995
- TLO13 (Tlo13p): located in, IDA PMID:22923044
- TLO16 (Tlo16p): located in, IDA PMID:22923044 | is active in, IBA

Genes annotated directly: located in, IEA | is active in, IBA (20):
- DNM1 (dynamin-related GTPase)
- CAALFM_C600090WA (uncharacterized protein)
- CAALFM_C503530CA (ubiquinone-binding protein)
- PSD1 (phosphatidylserine decarboxylase 1)
- SSC1 (Hsp70 family ATPase)
- ARG3 (ornithine carbamoyltransferase)
- ACO1 (aconitate hydratase)
- CAALFM_C604250WA (cytochrome c oxidase subunit VIb)
- ACO2 (aconitate hydratase)
- CAALFM_CR00340CA (uncharacterized protein)
- COQ4 (ubiquinone biosynthesis protein)
- MMD1 (isoleucine biosynthesis protein)
- ISA2 (Isa2p)
- CYT2 (cytochrome c1 heme lyase)
- GLR1 (glutathione-disulfide reductase)
- CAALFM_C200110WA (uncharacterized protein)
- SOD3 (Sod3p)
- ISA1 (Fe-binding Fe/S cluster assembly protein)
- COQ6 (putative N,N-dimethylaniline monooxygenase)
- CAALFM_C105160CA (uncharacterized protein)

Genes annotated directly: located in, IEA (25):
- ARG5,6 (bifunctional acetylglutamate kinase/N-acetyl-gamma-glutamyl-phosphate reductase)
- ATM1 (ATP-binding cassette Fe/S cluster precursor transporter)
- CAALFM_C102960CA (uncharacterized protein)
- CAALFM_C104360CA (uncharacterized protein)
- CAALFM_C105180CA (uncharacterized protein)
- CAALFM_C105190CA (uncharacterized protein)
- CAALFM_C107630WA (monothiol glutaredoxin)
- CAALFM_C108930CA (uncharacterized protein)
- CAALFM_C112280CA (mitochondrial 54S ribosomal protein YmL13)
- CAALFM_C202120WA (RNA polymerase specificity factor)
- CAALFM_C207550WA (uncharacterized protein)
- CAALFM_C500280CA (ribonuclease)
- CAALFM_C501290CA (putative monooxygenase)
- CAALFM_C703030WA (uncharacterized protein)
- CAALFM_CR09590WA (ubiquinone biosynthesis protein)
- CAALFM_CR10280WA (uncharacterized protein)
- COQ5 (2-hexaprenyl-6-methoxy-1,4-benzoquinone methyltransferase)
- GPX31
- LYS4 (homoaconitate hydratase)
- MDL1 (ATP-binding cassette permease)
- PET100 (Pet100p)
- PET127 (Pet127p)
- RPO41 (DNA-directed RNA polymerase)
- SUV3 (ATP-dependent RNA helicase)
- URA1 (dihydroorotate dehydrogenase)

Genes annotated directly: is active in, IBA (247):
COX3a, CAALFM_C405820WA, HEM1, CAALFM_C101680CA, CAALFM_C207030CA, SSQ1, CAALFM_C106840CA, APN1, RIM2, QCR2, HXK2, CAALFM_C307550CA, CAALFM_C406950WA, CAALFM_C102740CA, CAALFM_CR04920WA, MRPL33, YMC1, GUT1, CAALFM_C306600CA, GRS1, CAALFM_C102290CA, SHY1, CAALFM_C100510WA, AAT1, ILV5,
GCV1, IDH1, HEM15, CAALFM_C502920WA, CAALFM_C102220CA, MSK1, CAALFM_C406430CA, MTG2, YIM1, SHM2, CAALFM_CR03950WA, ALD5, CEM1, CAALFM_C206260WA, CAALFM_C603260WA, PFK2, KGD2, LAB5, MCT1, CAALFM_C503800WA, CAALFM_C102020WA, MTM1, PIF1, LSC2, CAALFM_C604560WA,
CAALFM_C300420WA, BNA32, CAALFM_C105270CA, MST1, GUT2, CAALFM_C307390CA, TRX2, CAALFM_C102500WA, CAALFM_CR06820WA, CAALFM_C110280CA, CAALFM_C700300WA, UGA1, SFC1, CAALFM_C108690WA, CAALFM_CR00060CA, CAALFM_C600360CA, AFG1, CAALFM_CR03740CA, CAALFM_CR09510CA, IFM1, NAT2, UGA11, YAH1, IPP1, CAALFM_C100370WA,
MAE1, CAALFM_C206430CA, CAALFM_C504170WA, CAALFM_CR07670WA, YNK1, LSC1, FUM11, CAALFM_CR03110WA, CAALFM_C303820CA, CAALFM_C404160WA, CAALFM_CR07200WA, CAALFM_C502990WA, DFR1, CAALFM_C301610WA, IDP2, CAALFM_C401990WA, CAALFM_CR03350CA, DLD1, CAALFM_CR05450CA, FUM12, CAALFM_C703640CA, CAALFM_C502040WA, GCV2, CAALFM_C105610WA, CAALFM_C300620CA,
CAR2, CAALFM_C105400CA, ARG11, COX4, CAALFM_C204820WA, PDX1, CAALFM_C200810CA, CAALFM_CR03400WA, YHM2, CAALFM_C100630WA, CAALFM_C403200CA, MRPL3, CAALFM_C601340CA, CAALFM_C101630WA, CAALFM_C602250WA, MTG1, PFK1, CAALFM_C502740WA, MDH1-1, HTS1, YMC2, CAALFM_C204180CA, KGD1, FMT1, CAALFM_C306730WA,
PEL1, DEM1, CAALFM_CR04120CA, CAT1, GLK4, CAALFM_CR08400CA, SPL1, CAALFM_C701880CA, AHP2, CAALFM_C300830CA, CAALFM_C205570CA, CAALFM_C110730WA, MRS7, CAALFM_C113010WA, CDC21, CAALFM_C204380CA, CAALFM_C204100WA, RNH1, ATP20, CAALFM_C301120WA, REX2, IDP1, CAALFM_C701350CA, CAALFM_C600920WA, CAALFM_CR00570WA,
CAALFM_CR07020WA, NIF3, ALD6, CAALFM_C209960WA, CAALFM_C400810CA, ATP5, CAALFM_C206440CA, TLO5, CAALFM_C602460CA, CTN1, ERV1, TRP99, CAALFM_C306240CA, CAALFM_C108920WA, CAALFM_C701280CA, CAALFM_C602880WA, GPM1, MCR1, PTH1, CAALFM_C201720CA, CAALFM_C107820WA, STE23, CAALFM_C206200CA, CAALFM_C107440WA, CAALFM_C113060CA,
CAALFM_C306400CA, CAALFM_C110690WA, CTP1, PDK2, BNA31, ACC1, CAALFM_C602900CA, CAALFM_C503850WA, NDE1, LEU4, PDX3, CAALFM_C114320CA, CAALFM_C400660WA, CAALFM_C209510CA, MSF1, CAALFM_C104030WA, BAT22, GDH2, CAALFM_C505140WA, MTO1, CAALFM_C109390WA, AIP2, CAALFM_C202270CA, CAALFM_C704310CA, CAALFM_C101090CA,
PDA1, CAALFM_C101010WA, CAALFM_CR10260WA, CAALFM_C209920WA, CAALFM_C303560WA, CAALFM_C101530CA, CAALFM_C204160WA, YFH1, LEU5, IDH2, CAALFM_C504710WA, CAALFM_C602580WA, CAALFM_C200600CA, PRS, CAALFM_C103180WA, YHM1, TUF1, CAALFM_C404970CA, CAALFM_C600390WA, CAALFM_C200290WA, CAALFM_C302840WA, ERG10, MRPL40, GCV3, CAALFM_C206520CA,
CAALFM_C702480WA, CAALFM_C402160CA, ETR1, CAALFM_C600890WA, CAALFM_CR09570WA, LEU42, CAALFM_C114090WA, CAALFM_C111560CA, CAALFM_C114330WA, MSS116, CAALFM_C200820WA, ADK1, MSW1, PTC8, AHP1, CAALFM_C100100CA, GLK1, ACP1, ACP12, CAALFM_C703380WA, CAALFM_C109440WA, LYS12

Further genes annotated to more specific terms (246):
CAALFM_C603130WA, CAALFM_CR00890CA, CAALFM_C500320WA, CAALFM_C700380WA, tI(GAU)1mt, TIM17, CAALFM_CR05480WA, ATP3, ISU1, COR1, tP(UGG)6mt, tT(UGU)3mt, CAALFM_C109470CA, CAALFM_C201030WA, CAALFM_C403410WA, tD(GUC)8mt, PET9, CAALFM_CR00490WA, CAALFM_C101490WA, MRPL27, NUC2, COX17, MAM33, tL(UAA)6mt, CAALFM_C207680WA,
CAALFM_C103280WA, CAALFM_C602370CA, CAALFM_C703000CA, CAALFM_C704090CA, AXL1, YML6, MDM12, COX11, tL(UAA)7mt, RIP1, AIF1, CAALFM_C302030WA, ARG2, YME1, CAALFM_C108470WA, MGE1, RIM1, RSM22, MMM1, MDM34, CAALFM_C300340WA, CAALFM_C602150CA, CAALFM_C104820CA, HOG1, CAALFM_CR07760WA,
CAALFM_C404820CA, CAALFM_CR04140WA, CAALFM_C701440WA, CAALFM_C303510CA, tS(UGA)4mt, BAT21, CAALFM_C403730CA, SAM50, CAALFM_C702160WA, MRP17, TIM9, CAALFM_CR04580WA, CAALFM_C700060CA, TAZ1, CAALFM_C500820WA, AGC1, CAALFM_CR10830CA, CAALFM_C300450CA, ECM42, CAALFM_C203950WA, tS(GCU)3mt, tN(GUU)5mt, CAALFM_CR08130WA, CAALFM_C111880WA, SDH2,
CAALFM_C109060CA, CAALFM_C504620CA, CAALFM_C103940WA, CAALFM_C207800WA, RIB4, YDJ1, CRC1, COX15, CAALFM_C104370CA, CAALFM_C301680CA, tF(GAA)6mt, TIM50, tM(CAU)6mt, CAALFM_C501960CA, CAALFM_C205480CA, MRS2, COX19, CAALFM_C204790CA, CAALFM_CR07320CA, CAALFM_CR03860CA, CAALFM_C700120WA, MAS1, SHE9, GEM1, TOM22,
TIM21, CAALFM_C404130WA, tH(GUG)4mt, CAALFM_CR05970CA, CAALFM_C503290CA, FOL1, CAALFM_C403190WA, CAALFM_C302270WA, PRD1, PAM17, IMG2, CAALFM_C600490WA, CAALFM_C203460CA, CAALFM_C501050CA, CAALFM_C205300CA, CAALFM_C500030WA, VPS13, tR(UCU)6mt, MRPL8, CAALFM_C100460WA, CAALFM_C503410CA, SOD1, ARG8, PAM18, MIA40,
tA(UGC)3mt, tW(UCA)1mt, MDM10, MRP21, tG(UCC)3mt, tR(ACG)3mt, TIM23, TOM70, tH(GUG)5mt, ATP7, CAALFM_C603730CA, ATP4, CAALFM_C500850CA, HSP78, ILV6, CAALFM_C403750CA, HFL1, CAALFM_C109620CA, CAALFM_C302620CA, MRPL37, tY(GUA)5mt, CAALFM_CR10600CA, MDL2, CAALFM_C208060WA, PIM1,
CAALFM_C113790CA, COX2, SAM51, CAALFM_CR08610WA, CAALFM_C209590CA, CAALFM_C501490CA, CAALFM_C112610WA, CAALFM_C603390WA, CAALFM_C200700WA, CAALFM_C102490CA, CAALFM_C601980CA, POS5, CAALFM_C601550CA, HSP60, CAALFM_C407140WA, HEM14, MRPL6, MRPL36, CAALFM_C301780CA, CAALFM_CR07370WA, C3_03130C_A, tY(GUA)6mt, MRP20, CAALFM_C401140CA, tM(CAU)5mt,
CAALFM_C500350CA, CAALFM_C201740CA, CAALFM_CR03620CA, tL(UAG)1mt, RRNS, MRPL19, OAC1, tE(UUC)9mt, MAS2, tK(UUU)7mt, TIM13, OMA1, CAALFM_C207190CA, tQ(UUG)6mt, IMP2, TIM22, CAALFM_C403320WA, CAALFM_C101580WA, CYM1, MRPL10, CPD2, CAALFM_C110470WA, FZO1, RRNL, MRPS9,
RIB3, CAALFM_C208690CA, CAALFM_CR03640CA, TIM12, TOM20, IMP1, CAALFM_C301170WA, TOM40, tT(UGU)4mt, SDH4, tV(UAC)2mt, CAALFM_CR10760CA, HMI1, PRP13, CAALFM_C303190CA, SAM37, TIM10, CAALFM_C111760CA, MRP7, SLP2, CAALFM_C701690WA, tC(GCA)3mt, CAALFM_C306050CA, MRP2, MIM1,
MGM101, BNA4, CAALFM_CR05150WA, CAALFM_C105490CA, CAALFM_CR09620CA, CAALFM_C206750CA, CAALFM_CR03530WA, CAALFM_C701020CA, tK(UUU)6mt, MDJ2, AFG3, tE(UUC)8mt, CAALFM_C701610WA, MCP1, CAALFM_C701600WA, CAALFM_CR10420WA, TIM44, MSS51, TOM7, POR1, CAALFM_C500130CA
